IgM binding
Rattus norvegicus, Gene Ontology annotations

Binding to an immunoglobulin of the IgM isotype.

Identifier: GO:0001791
Parent terms: is a immunoglobulin binding
Aspect: molecular function
Evidence codes: ISO sequence orthology; ISS sequence or structural similarity

Genes annotated directly (1):
- Fcmr (Fc mu receptor): enables, ISS; ISO

Genes annotated directly: enables, ISO (5):
C1qb, C1qa, C1qc, Fcamr, Cd300lg
